# PMC7786910-13059 2020 2249 MOESM7 ESM.xlsx-diff Up Old human-ENSEMBL

Organism: Homo sapiens
Source: Enrichr library Rummagene signatures
Set type: gene sets mined from supplementary tables of open-access papers
Resource: https://rummagene.com/

Labelled up (903):
AAK1, CDK9, SSTR3, BMS1, PNISR, BCLAF3, GTF2A1, TADA2A, MXRA7, SACS, GOLM1, TFIP11, SLC24A5, NSD1, PAPLN, ZNF251, ERBIN, QSER1, GOLGB1, TIMM17A, PHF20L1, ZC3H8, CASKIN1, ZBTB7A, OPCML,
PODXL, NOAZFP, IGF1R, DDX23, PTPN11, RAB40A, RFPL1, RND3, MANBA, BCO2, SV2B, YKT6, MAP4K2, NAV2, TMEM126B, PPP4R3A, MSANTD4, ANKMY2, KCNJ6, RPS29, IGFBP5, ICE2, NFIC, SLC24A2, FAHD2A,
SREK1, DZIP3, ZSWIM7, PRR3, GFM1, STAC2, FAM135A, DDX10, RASSF4, TLK1, ARHGAP32, NEDD9, SLC6A7, PDPK1, C2CD5, NAT10, CEP192, PPARGC1A, TLR4, WASHC1, ANK2, BTBD7, OSBP, LPCAT1, IPO7,
RFPL4A, DCBLD1, RFPL4AL1, CHGA, UBE2G2, CENPV, ARHGEF4, IGF2, PLCB1, ZNF561, KLC1, KIF1B, AKT3, DRC3, LGI2, USP13, INIP, MRM2, VEGFA, ZNF711, MDM2, RUBCN, METTL15P1, ILRUN, CCDC66,
WNT5B, CPAP, ZMIZ1, CCAR1, ARMC8, NAA35, IFT54, NECAB1, ROCK2, MAGI1, ZNF324, ST8SIA1, POLR1A, TTF1, GNB5, THRB, SLC12A4, TMEM242, CNKSR2, KLHL18, NETO1, BAG4, UBXN7, BDH1, UBQLN4,
ARRB1, CYP46A1, KATNBL1, SRGAP3, PLCXD3, JCAD, CACNA1A, PLAAT3, ZNF585A, WASH3P, SLC51A, NR2E1, ELP2, DNAJC10, OPRL1, CEP120, PTPN2, RSAD2, SFMBT2, FAM161A, PANX1, CMC1, ACER2, COLEC12, AKTIP,
RNF168, RNF145, N4BP2, DBNL, OPN3, ZFP1, RAB39B, ALG2, CNOT12, RAB13, C2CD2, NTRK2, ZMYM4, RIN2, ZEB1, HACD4, NAA40, UCP3, PCNX4, ERCC6L2, CRACDL, LRRTM4, NUDCD3, ARL13B, WASH4P,
SEC14L1, PGRMC2, HSPA12B, CTBP2, SIRT5, NUP88, ZNF207, XPR1, LATS1, GPATCH4, TTC39B, FLRT2, HINFP, SCN2A, UNC13A, TRDMT1, RIMKLA, ANK3, CNOT7, RNF41, EPHB1, ALDH2, ZNF436, LSAMP, HYLS1,
DNAJA4, ZNF623, CRTAP, HEG1, TASOR, STXBP5L, HSPA1L, SLC60A2, SAFB, FBXL5, HECW2, ODAD4, ZNF773, DNAJC21, MCF2L, MYSM1, CC2D2B, EPB41L1, JMY, BTBD8, SCO1, KCNA1, PLXNA4, RPL37, MGAT5,
CALN1, GAL3ST3, GCC2, CCDC91, PDS5A, FMN1, RFPL3, PLEKHA6, TOR1A, MZT2B, CD24, NTM, ZDBF2, GNPTAB, VPS53, CFAP44, HMGN3, DIO2, CFLAR, TMBIM4, CHRM3, TCAF1, AJAP1, ZNF557, GORAB,
RNF111, ZNF880, CHMP7, PDE4D, SLC6A15, GATA2, ATP6V1C1, XAF1, CCDC14, TRIM33, MAGI3, LONP2, MRTFB, KCNMA1, USP34, TARDBP, NUP50, EFCAB5, ZBTB20, KIF3C, SMN2, ZMAT1, LRRN3, TYW1, RGL1,
SCLT1, ARL6IP5, RAB40AL, ZNF484, ITPR2, PMP2, YJEFN3, MTCP1, TGFB2, SDK2, ZNF322, ULBP1, PSME4, C1RL, ZNF235, RBM41, SPPL2B, TMEM132B, CFAP91, TBCK, SOBP, MTERF1, MRPL33, LHFPL3, XKR4,
BCLAF1, CHIC1, CSNK2A1, ATP8A2, CACNA1E, ERCC6, B4GALT4, STIM2, CEACAM19, DIABLO, MLLT3, IPO9, CLASP1, SLC24A4, RABL6, GPR55, POLN, ANAPC1, CNOT2, VIPR1, HDGFL3, OPRD1, ZSCAN12, CAMK2G, ZNF451,
MTAP, NOVA1, CREB1, MINPP1, PTPRT, PSMG4, PSIP1, TXNL4A, HEATR4, CEP57, PEAK1, SATB1, UBA6, NFIB, STRN3, SRP19, PDGFRA, DPH3P1, VEZT, CACNG8, MTARC1, SMIM24, DCUN1D1, SEC23IP, ANGPT1,
PLBD2, CA5B, AGO1, ZGRF1, SHISA9, PCMTD1, OGDHL, SPRY4, TVP23B, FAM169A, RAD50, VTI1A, ARID1B, PCYOX1L, PELP1, SPATA2, NDUFAF2, EXOG, CAMTA1, MZT2A, UMPS, OSBPL11, NCBP3, ALG11, MAP1B,
ENTREP2, PPCS, PPM1D, KAT6A, JPH1, LSG1, GSTM3, CFTR, ATF5, CSNK2A3, ERGIC2, TYW1B, DDX42, USP8, TSHZ1, MAP3K13, TMCC1, PCNX2, GLIPR1, PDZD4, VIRMA, DNAI7, SLC35F3, DNAJC25-GNG10, HERC2,
TMEM268, MYO15A, ILF3, MTR, CRYL1, PRDM4, TNRC6C, SMARCA4, LNPK, LHFPL6, NBN, ZBTB4, NMT1, DCAF5, UBN2, MICAL3, SMARCC2, NCALD, SEMA3A, PCYOX1, PANK4, IVD, DNAAF10, UPF2, ATP2B1,
NKAPD1, DDX6, SOCS7, NCOA1, CRKL, RAB30, KBTBD11, GSE1, ACAD8, ZNF454, KDM5B, EPS15, RSL1D1, PALM2AKAP2, SYNPO2, PWWP2A, RNF19B, DPF3, ZNF12, SMC1A, MAP1A, KCNB1, HIPK2, FNTA, FAN1,
ZNF558, ERBB4, GABRA1, MBTPS1, NFAT5, GLT1D1, GABRB2, RPAP2, FEZ1, ATP9A, TAF1B, PLXDC2, DNAAF11, METTL2A, OXNAD1, DDR2, CDK5RAP2, BMP4, GFRA2, RIOX2, VCF1, HS6ST3, HSPH1, GALM, APC,
CCDC8, NOL8, PAK3, RAB40B, RBM14-RBM4, DRC11, ULBP3, RFPL2, FBXO21, RAPGEF1, CYB5R4, PIN4, BCL2, HNRNPA3, CCDC32, TMX3, ZNF791, TECPR1, RSRC2, ARHGAP21, NNT, TTLL13, FAHD2B, WIPF2, QTRT2,
BRINP2, MAPKAPK5, ERG, RPGR, RNF146, SOCS2, MRPS6, GGCT, IPO8, ONECUT2, ZNF292, TRPC4, NELL2, NQO2, SHPRH, CACNG2, L2HGDH, SLC4A8, AP3M2, UGGT2, ATG2B, DOP1A, FNTB, ZKSCAN2, DENND1B,
FAM135B, KMT2E, MYOM2, NSRP1, PDCL, ZNF189, PLRG1, ABCB8, TBC1D16, GRIA4, DIS3, MBOAT2, SLC37A1, SYT14, PHF3, ADAM10, SAFB2, PDE3A, ULBP2, ASH1L, THTPA, PRKCE, CCDC30, ADAM23, WDPCP,
CSMD3, PTPRD, SKA2, AP1M1, DDHD1, USP49, ADCY1, CHCHD7, ZSCAN30, ARL10, DNAJC15, FBXO17, CEP97, KLK7, RUNX1T1, WASH2P, PPP2R2B, TRIO, ITPRID2, CPM, KMT2C, KIAA1549L, INPP5F, ZDHHC11, TSC22D2,
SLIT2, CCDC149, ENAH, DMAC2L, FAM228B, DAB2, EEA1, TMTC3, CAMK4, GTF2H5, NXN, UCHL5, C1QL3, IFNGR1, PRKN, REV3L, TMEM150C, INSR, SAP30L, ALKBH8, KCTD1, LARP7, ST8SIA5, PHLPP2, RDH11,
CCDC148, DPP8, TMEM127, MTMR6, CLMP, NTRK3, ZNF248, RABGAP1L, HMGCL, TMEM213, ZDHHC11B, ORC6, MTHFS, ADCYAP1R1, PER2, FOXO3, FBXO32, TMEM41A, ANTXR2, CEP126, MNAT1, TVP23C-CDRT4, GUCY1A1, GPR161, TAB2,
MDGA2, CDH11, TRIM44, CORO1C, POLR3H, BTNL9, ARID1A, KMT5B, PPM1A, METTL15, BAZ2B, CLCN3, ENTPD4, NIPAL2, EXOSC2, PARP8, PDGFC, SLC9A7, AXIN2, PDE3B, ZNF562, EXOSC3, WASH6P, CFAP97, APPBP2,
MLYCD, TIAL1, USP4, CBY1, EMX2, LUC7L3, CAMSAP2, ST6GALNAC5, KCNH5, SLC9B2, ABCA9, MRPS25, RASGRP1, ATRX, BRWD1, CCDC25, PAQR3, JMJD6, MSH3, SURF6, GABBR2, G3BP2, ILDR2, MRRF, AP1AR,
SMG7, ZNF607, KRABD5, KDM2A, CHD5, TUNAR, SLITRK4, LYPD5, ZNF398, FASTKD1, CEP89, CA10, WDR20, ZNF45, SLC22A15, OGT, ATL2, PRDM11, SLC16A7, FIGN, EIF4G3, TRUB2, BRD10, SPEN, TMEM132C,
PTCHD4, EMP2, TVP23C, SND1, AP2A2, ANO5, SLITRK5, KLHL28, IFT38, TATDN2, ZFYVE28, GJA1, PMS1, DGKG, ELFN2, DPH3, SPATS1, GPR26, NSL1, GPR158, MSH6, PAF1, ZEB2, BOD1L1, MET,
ERCC5, ANKRD29, PLXNA2, PTK2, DYNC1LI2, FILIP1L, ZDHHC21, WDR75, PDE4A, HABP4, CCNT2, BTD, BCL2L2, TTC19, ZNF667, SCN8A, XYLB, GATC, NFX1, ZNF445, SLC25A33, ZNF263, THEM4, BMERB1, GPR107,
LDAH, ZNF266, ABLIM3, YAF2, TCTN1, SPOCK1, RBM39, RABGAP1, TXNDC15, NFYA, ANKRD11, MTDH, FRY, METTL2B, CAMKK1, ZFP62, GPATCH8, THUMPD1, TEX29, USP53, ODF2L, MTERF4, PLEKHM1, MGST1, AMOTL1,
TMEM232, SORCS1, RANBP2, MAML1, BDP1, ZFP14, ZNF605, FAM193A, NEU3, CELF4, SEZ6L, DIS3L, ZNF324B, ZKSCAN1, RPL14, SRC, ANKRD12, SMN1, PDPK2P, KIDINS220, RRAGC, TNRC6A, TIPIN, PEX5L, PDS5B,
ZNF277, EIF4B, PTPN3, TSPYL2, ELAPOR2, SAMD12, TNPO3, MCFD2, SLC35A1, KCNJ9, SERPINB6, GNG11, PPP4R2, LCA5, TIPE1, UBE2R2, RIT1, WRN, TNR, YTHDF2, ARHGEF3, KLF13, RYR2, NR2F1, KANSL3,
SLC25A36, PGGT1B, GDF11, MED1, PTP4A2, CELF1, FRMPD4, CSGALNACT1, ZNF268, GSR, ZNF585B, AGAP1, CPLX2, UFC1, PARG, BRAF, TCF4, RIGI, RBM14, PDRG1, SUN1, PRRX1, CHURC1-FNTB, CDH18, ZMAT4,
ANKIB1, DNAJB14, CDHR1, AKAP8, KLHL8, ZNF395, PTMA, STK35, CLIP1, FREM2, RSAD1, POU6F2, CDKL3, RICTOR, IREB2, BLTP3B, NAA11, RSPO2, PEX11A, SRRM4, PIAS1, DISP2, PPP2R2D, FAM13A, YWHAH,
CELF5, AGPAT3, USP38, RPF2, FGF14, GNPAT, SETD3, FLT1, PTCHD1, COBL, INKA2, DNAJC25, BTBD10, MDK, GPBP1, ZNF419, ATP13A4, AMMECR1L, ADGRF5, TSC1, SYT10, TPGS2, PDIA3, WIPF3, FAM120C,
SNIP1, TGS1, SORBS1

Study: PMC7786910
